Organism: Homo sapiens
Source: SignatureDB (Staudt laboratory)

Genes (178):
ACAT2, ACOT7, ADRM1, AHSA1, ALDOA, ALG8, AMD1, ARID4B, AURKA, BRD2, BST2, BYSL, MYRF, CAD, CALR, CCNA2, CCNB1, CCT2, CCT4, CCT5, CCT6A, CDC20, CDK2AP2, CEBPZ, CNGB1, COPB2, COPS2, CSE1L, CTSC, CYC1, CYCS, DDX1, DDX21, DHCR24, DHRS1, DHX9, DNAJA1, DNAJB6, DNAJC11, DYNLL1, DYRK1A, EBP, EI24, EIF2B4, EIF4G1, EIF4G2, EIF5, EMD, EMP3, ERH, ETF1, EXOSC9, TSLIG3A, FARSA, FASN, FCHO1, FDPS, FKBP2, FKBP4, GART, GCDH, GGA2, GLO1, GSPT1, HBD, HPRT1, HSP90AA1, HSP90AB1, HSP90B1, HSPA4, HSPA5, HSPA8, HSPE1, IDI1, ILF3, KPNA2, LDHA, LDHB, LIMK2, LPCAT1, LRWD1, LUZP1, MANF, MAP2K3, MCM4, ME2, MLEC, MLF2, MLLT11, MLX, MMP15, MRPL12, MRPL28, MRPL3, MRPS12, MTHFD1, NBL1, NUCLEOLIN, NKX2-1, NME2, NMT1, NOMO1, NOP16, NOP2, NOP56, NUP98, NUTF2, NXF1, OGFR, PAPOLA, PDCD4, PDIA4, PFKM, PGAM1, PGK1, PIK3R3, PNP, POLG, POLRMT, PPIB, PRMT1, PRPF40A, PSMA5, PSMA7, PSMB7, PSMD1, PSMD11, PSMD14, PSMD2, PSMD3, PSME4, PSMF1, PTBP1, PTMS, PTPN6, RASSF2, RBM14, RBM34, RCC1, RNF126, RRP1B, SCD, SEC61B, SF3B4, SLC29A1, SNRPA1, SPINT2, SQLE, SRM, SRSF2, SSB, TBC1D2B, ELOC, TCP1, TDG, TFRC, TGFB1, TIMM17A, TK1, TMEM109, TNFRSF1A, TOMM40, TOP1, TRIP13, TUBA4A, TUBB4A, UBAP2L, UBC, UBE2N, UBE2S, UMPS, UNG, VDAC1, VRK1, WDR1, XPO6, XRCC5, ZC3H3

Gene set: LEUCINE STARVE DOWN
